Set: GOBP_NEGATIVE_REGULATION_OF_PHOSPHOLIPID_METABOLIC_PROCESS
Species: Homo sapiens
Database: MSigDB 2026.2.Hs, GO biological process
Description: negative regulation of phospholipid metabolic process
Exact source: GO:1903726

Members (6):
- ABCA2 (ATP binding cassette subfamily A member 2)
- APOC1 (apolipoprotein C1)
- LPIN1 (lipin 1)
- MIR30C1 (microRNA 30c-1)
- PDGFA (platelet derived growth factor subunit A)
- PDGFB (platelet derived growth factor subunit B)
